Organism: Homo sapiens
Source: miEAA, GO Annotations indirect mature

microRNAs (428):
hsa-let-7a-5p, hsa-let-7b-5p, hsa-let-7c-5p, hsa-let-7d-5p, hsa-let-7e-5p, hsa-let-7f-2-3p, hsa-let-7f-5p, hsa-let-7g-5p, hsa-let-7i-5p, hsa-miR-1-3p, hsa-miR-101-3p, hsa-miR-103a-2-5p, hsa-miR-106a-5p, hsa-miR-106b-5p, hsa-miR-1185-1-3p, hsa-miR-1185-2-3p, hsa-miR-1199-5p, hsa-miR-1202, hsa-miR-1203, hsa-miR-1205, hsa-miR-1224-5p, hsa-miR-1225-3p, hsa-miR-1227-3p, hsa-miR-1229-5p, hsa-miR-1236-3p,
hsa-miR-1237-5p, hsa-miR-124-3p, hsa-miR-1252-3p, hsa-miR-1253, hsa-miR-125a-3p, hsa-miR-125a-5p, hsa-miR-1264, hsa-miR-1279, hsa-miR-128-1-5p, hsa-miR-128-2-5p, hsa-miR-128-3p, hsa-miR-129-5p, hsa-miR-1293, hsa-miR-130a-3p, hsa-miR-130b-5p, hsa-miR-132-3p, hsa-miR-1321, hsa-miR-1343-5p, hsa-miR-144-3p, hsa-miR-150-5p, hsa-miR-155-5p, hsa-miR-16-5p, hsa-miR-17-5p, hsa-miR-182-5p, hsa-miR-1827,
hsa-miR-183-3p, hsa-miR-183-5p, hsa-miR-186-3p, hsa-miR-186-5p, hsa-miR-18a-3p, hsa-miR-18a-5p, hsa-miR-18b-5p, hsa-miR-1908-5p, hsa-miR-190a-3p, hsa-miR-1910-3p, hsa-miR-1915-3p, hsa-miR-196a-5p, hsa-miR-196b-5p, hsa-miR-197-5p, hsa-miR-198, hsa-miR-199a-3p, hsa-miR-199a-5p, hsa-miR-19a-3p, hsa-miR-19b-3p, hsa-miR-202-3p, hsa-miR-203a-3p, hsa-miR-204-5p, hsa-miR-205-5p, hsa-miR-20a-5p, hsa-miR-20b-5p,
hsa-miR-21-5p, hsa-miR-211-3p, hsa-miR-211-5p, hsa-miR-2114-3p, hsa-miR-2116-3p, hsa-miR-216a-3p, hsa-miR-218-5p, hsa-miR-223-5p, hsa-miR-2276-5p, hsa-miR-2467-3p, hsa-miR-27a-3p, hsa-miR-27b-3p, hsa-miR-296-5p, hsa-miR-297, hsa-miR-29a-3p, hsa-miR-300, hsa-miR-302a-3p, hsa-miR-302b-3p, hsa-miR-302c-3p, hsa-miR-302d-3p, hsa-miR-302e, hsa-miR-3065-5p, hsa-miR-30a-3p, hsa-miR-30a-5p, hsa-miR-30b-5p,
hsa-miR-30c-5p, hsa-miR-3121-3p, hsa-miR-3127-3p, hsa-miR-3132, hsa-miR-3135a, hsa-miR-3144-5p, hsa-miR-3149, hsa-miR-3150a-3p, hsa-miR-3155a, hsa-miR-3155b, hsa-miR-3163, hsa-miR-3175, hsa-miR-3183, hsa-miR-3191-3p, hsa-miR-3194-3p, hsa-miR-3194-5p, hsa-miR-32-5p, hsa-miR-320a-3p, hsa-miR-320c, hsa-miR-326, hsa-miR-329-3p, hsa-miR-330-3p, hsa-miR-330-5p, hsa-miR-335-5p, hsa-miR-338-3p,
hsa-miR-340-3p, hsa-miR-345-3p, hsa-miR-3529-3p, hsa-miR-3529-5p, hsa-miR-3606-5p, hsa-miR-3609, hsa-miR-3612, hsa-miR-3613-3p, hsa-miR-3614-3p, hsa-miR-362-3p, hsa-miR-3622b-5p, hsa-miR-363-5p, hsa-miR-3646, hsa-miR-3665, hsa-miR-3675-3p, hsa-miR-3680-3p, hsa-miR-3681-3p, hsa-miR-3682-5p, hsa-miR-371a-5p, hsa-miR-371b-5p, hsa-miR-372-3p, hsa-miR-372-5p, hsa-miR-373-3p, hsa-miR-373-5p, hsa-miR-377-3p,
hsa-miR-377-5p, hsa-miR-378a-5p, hsa-miR-379-3p, hsa-miR-379-5p, hsa-miR-380-3p, hsa-miR-381-3p, hsa-miR-3907, hsa-miR-3916, hsa-miR-3924, hsa-miR-3927-3p, hsa-miR-3929, hsa-miR-3934-3p, hsa-miR-3934-5p, hsa-miR-3941, hsa-miR-3943, hsa-miR-3972, hsa-miR-409-3p, hsa-miR-410-3p, hsa-miR-411-3p, hsa-miR-412-3p, hsa-miR-4252, hsa-miR-4257, hsa-miR-4270, hsa-miR-4276, hsa-miR-4297,
hsa-miR-4302, hsa-miR-4303, hsa-miR-431-5p, hsa-miR-4313, hsa-miR-4325, hsa-miR-4418, hsa-miR-4432, hsa-miR-4436b-5p, hsa-miR-4438, hsa-miR-4441, hsa-miR-4450, hsa-miR-4458, hsa-miR-4469, hsa-miR-4478, hsa-miR-4483, hsa-miR-4488, hsa-miR-4495, hsa-miR-4500, hsa-miR-4505, hsa-miR-450b-5p, hsa-miR-4514, hsa-miR-451b, hsa-miR-452-3p, hsa-miR-4524b-3p, hsa-miR-4528,
hsa-miR-4533, hsa-miR-4537, hsa-miR-455-3p, hsa-miR-4637, hsa-miR-4645-3p, hsa-miR-4649-3p, hsa-miR-4651, hsa-miR-4652-5p, hsa-miR-4655-5p, hsa-miR-4659a-3p, hsa-miR-4659b-3p, hsa-miR-4667-3p, hsa-miR-4667-5p, hsa-miR-4668-3p, hsa-miR-4678, hsa-miR-4684-3p, hsa-miR-4684-5p, hsa-miR-4690-5p, hsa-miR-4692, hsa-miR-4696, hsa-miR-4697-5p, hsa-miR-4700-5p, hsa-miR-4709-5p, hsa-miR-4711-3p, hsa-miR-4713-5p,
hsa-miR-4722-5p, hsa-miR-4723-3p, hsa-miR-4726-3p, hsa-miR-4727-5p, hsa-miR-4731-5p, hsa-miR-4735-3p, hsa-miR-4739, hsa-miR-4743-5p, hsa-miR-4751, hsa-miR-4753-3p, hsa-miR-4753-5p, hsa-miR-4755-5p, hsa-miR-4756-5p, hsa-miR-4768-3p, hsa-miR-4768-5p, hsa-miR-4774-3p, hsa-miR-4789-3p, hsa-miR-4793-3p, hsa-miR-484, hsa-miR-485-5p, hsa-miR-487b-3p, hsa-miR-489-3p, hsa-miR-491-5p, hsa-miR-493-3p, hsa-miR-495-3p,
hsa-miR-499a-3p, hsa-miR-499b-3p, hsa-miR-5001-3p, hsa-miR-5003-5p, hsa-miR-5004-5p, hsa-miR-5006-3p, hsa-miR-500a-5p, hsa-miR-5011-5p, hsa-miR-507, hsa-miR-508-5p, hsa-miR-5088-3p, hsa-miR-5089-5p, hsa-miR-509-3-5p, hsa-miR-509-5p, hsa-miR-510-3p, hsa-miR-511-3p, hsa-miR-512-3p, hsa-miR-513a-5p, hsa-miR-5189-3p, hsa-miR-5193, hsa-miR-5195-5p, hsa-miR-519a-3p, hsa-miR-519b-3p, hsa-miR-519c-3p, hsa-miR-519d-3p,
hsa-miR-519d-5p, hsa-miR-520a-3p, hsa-miR-520b-3p, hsa-miR-520c-3p, hsa-miR-520d-3p, hsa-miR-520e-3p, hsa-miR-520f-5p, hsa-miR-520g-3p, hsa-miR-520h, hsa-miR-526b-3p, hsa-miR-532-3p, hsa-miR-542-3p, hsa-miR-548ac, hsa-miR-548ah-5p, hsa-miR-548az-5p, hsa-miR-548bb-3p, hsa-miR-548c-3p, hsa-miR-548d-3p, hsa-miR-548h-3p, hsa-miR-548m, hsa-miR-548n, hsa-miR-548t-5p, hsa-miR-548z, hsa-miR-552-3p, hsa-miR-557,
hsa-miR-5581-5p, hsa-miR-5589-5p, hsa-miR-567, hsa-miR-5680, hsa-miR-5681b, hsa-miR-5688, hsa-miR-5691, hsa-miR-5787, hsa-miR-580-3p, hsa-miR-582-5p, hsa-miR-603, hsa-miR-6073, hsa-miR-608, hsa-miR-6083, hsa-miR-6086, hsa-miR-6125, hsa-miR-616-5p, hsa-miR-619-5p, hsa-miR-623, hsa-miR-624-3p, hsa-miR-637, hsa-miR-640, hsa-miR-642a-5p, hsa-miR-648, hsa-miR-6499-3p,
hsa-miR-650, hsa-miR-6501-3p, hsa-miR-6504-3p, hsa-miR-6506-5p, hsa-miR-6509-3p, hsa-miR-6511a-5p, hsa-miR-6512-3p, hsa-miR-6515-3p, hsa-miR-6516-5p, hsa-miR-657, hsa-miR-665, hsa-miR-6720-5p, hsa-miR-6724-5p, hsa-miR-6732-5p, hsa-miR-6733-3p, hsa-miR-6734-3p, hsa-miR-6738-3p, hsa-miR-6745, hsa-miR-6748-5p, hsa-miR-6749-3p, hsa-miR-675-3p, hsa-miR-6751-3p, hsa-miR-6752-5p, hsa-miR-6754-5p, hsa-miR-6756-3p,
hsa-miR-6756-5p, hsa-miR-6763-5p, hsa-miR-6764-5p, hsa-miR-6766-5p, hsa-miR-6769a-5p, hsa-miR-6769b-3p, hsa-miR-6769b-5p, hsa-miR-6770-5p, hsa-miR-6773-5p, hsa-miR-6777-5p, hsa-miR-6778-3p, hsa-miR-6780a-3p, hsa-miR-6790-3p, hsa-miR-6791-3p, hsa-miR-6793-3p, hsa-miR-6800-3p, hsa-miR-6805-3p, hsa-miR-6807-5p, hsa-miR-6808-5p, hsa-miR-6810-5p, hsa-miR-6817-3p, hsa-miR-6818-3p, hsa-miR-6820-5p, hsa-miR-6821-3p, hsa-miR-6823-3p,
hsa-miR-6825-5p, hsa-miR-6827-3p, hsa-miR-6829-3p, hsa-miR-6831-5p, hsa-miR-6833-3p, hsa-miR-6836-3p, hsa-miR-6840-3p, hsa-miR-6842-5p, hsa-miR-6844, hsa-miR-6846-5p, hsa-miR-6847-5p, hsa-miR-6848-5p, hsa-miR-6849-3p, hsa-miR-6857-5p, hsa-miR-6865-3p, hsa-miR-6870-3p, hsa-miR-6873-3p, hsa-miR-6875-3p, hsa-miR-6877-5p, hsa-miR-6881-3p, hsa-miR-6884-5p, hsa-miR-6887-3p, hsa-miR-6889-5p, hsa-miR-6893-5p, hsa-miR-7-1-3p,
hsa-miR-7-2-3p, hsa-miR-7110-3p, hsa-miR-7110-5p, hsa-miR-7111-3p, hsa-miR-7151-3p, hsa-miR-7155-5p, hsa-miR-7160-5p, hsa-miR-764, hsa-miR-766-3p, hsa-miR-766-5p, hsa-miR-7703, hsa-miR-8065, hsa-miR-8074, hsa-miR-8084, hsa-miR-8089, hsa-miR-8485, hsa-miR-877-5p, hsa-miR-92a-2-5p, hsa-miR-92a-3p, hsa-miR-92b-3p, hsa-miR-93-5p, hsa-miR-935, hsa-miR-939-5p, hsa-miR-940, hsa-miR-942-5p,
hsa-miR-96-3p, hsa-miR-98-5p, hsa-miR-99a-5p

microRNA set: negative regulation of endothelial cell migration (GO:0010596)
